Organism: Homo sapiens
Source: ChEA3 tissue library, lung
Content: genes co-expressed with the factor in samples of this tissue

Co-expressed genes (300):
PHB1, MRPL12, STOML2, GCSH, NHP2, MRPS34, NME1, AHCY, JPT1, SNRPB, RPS5, COA4, MRPL11, POLD2, DCTPP1, CYC1, SNRNP25, ADISSP, HSD17B10, EIF3K, PRELID1, RPL27, RAN, BOP1, AURKAIP1,
C1QBP, FBL, NPM3, SLC25A39, CCT7, MZT2B, CCDC86, TIMCC, ATP5MC1, MDH2, NDUFAF2, MRPL45, RUVBL2, RPL26L1, MRPL37, PRDX4, CISD3, RPS16, MRPL51, SNRPE, PPP1R14B, MRPL28, MRPL17, NAA10, PSMD8,
PGP, EBNA1BP2, ITPA, PCBD1, LSM4, MRPS26, YDJC, PDCD5, MRPS12, DTYMK, AIFM1, ISOC2, MRPL21, UQCRFS1, GFER, NUDT1, MRPS16, RPL19, HMBS, SPR, NDUFA8, MRPS15, RPL8, TUBG1, SLC25A5,
PRMT1, MRGBP, BANF1, POP7, TRAP1, FKBP3, SLC33A2, MRPS7, NOB1, C19orf33, SNF8, POLR2F, CENPH, EIF2S2, SNRPA, SLX9, TEDC2, KRT10, NT5C3B, GNPNAT1, MRPL23, XTBD1, COX8A, TMEM256, PPIL1,
SURF2, BOLA3, MRPL52, TBCB, SLC25A10, C11orf98, LRRC59, CCDC34, TACO1, SAE1, ADSL, MRPS24, NTHL1, RPL18, HINT1, EIF3I, PDF, BYSL, SNRPD2, RTL8A, ATIC, TRMT61A, MRPL58, PSMA7, NDUFS3,
TIMM9, IFRD2, NDUFB10, ZNF787, MRPL24, VDAC1, UQCC3, RPS10, LAGE3, TOMM40, BCL2L12, PSMB6, TRIAP1, PHPT1, SLC52A2, CCT4, SMYD5, RPS19, LRRC20, DNPH1, TXNDC17, ZNF593, MLST8, PAFAH1B3, MRPS35,
NLE1, POC1A, COX5A, NR2F6, CHCHD1, DCUN1D5, APRT, MTX1, STRA13, GCSHP5, RPL35, F12, TMEM147, AP2S1, EEF1B2, NAXE, DNAAF5, POLDIP2, ZWINT, DDX54, FDX2, MRTO4, TIMM17A, TK1, DDX56,
PSMB5, RPS2, COPRS, PES1, CCT8, BTF3, ADRM1, PSMG1, MTCH2, PLK1, PPM1G, CCNB2, CHCHD2, NUP37, NDUFC2, MRPL38, GADD45GIP1, TLCD1, NSDHL, KRT10-AS1, RPP25, ARPC1A, MRPL27, COQ9, PRPF31,
TNFRSF12A, CCDC51, NDUFAF8, NIFK, UTP4, EXOSC5, RPLP0, RP11-423H2.1, PUF60, RP3-461F17.3, ERAL1, NUBP2, CDK5, EIF6, NT5C, EEF2KMT, EIF4EBP1, METRN, CCDC124, NDUFB11, RECQL4, PDAP1, LSM2, UCK2, TBCA,
AHSA1, ABCF2, ANAPC11, EMC8, PSMC4, EPOP, MRPL35, SSRP1, RHOD, PAM16, PYCR1, BOD1, MSL3B, COASY, CD320, PDHA1, BRMS1, NABP2, RBMX2, YIF1A, UQCC2, ZMYND19, PRMT5, BZW2, FH,
MKKS, CDCA5, FAM86C1P, SARS2, PXMP2, MRPL53, CCDC43, EMC6, PSMC3, AATF, PVR, RAB34, PSMA4, THOC3, EIF5A, NSFL1C, RPS17, CTU2, RFC4, CENPN, WDR18, PSMB3, DBNDD1, CDT1, RCC1L,
RPP25L, CSTF2, NAT14, SSNA1, RPL39L, TUFM, GTF2F1, MT-CO2, PSMB2, FAM174C, GLRX2, FAU, TRIM28, MRPL41, TOMM6, CCT5, UQCRQ, CCT2, UBE2T, IRAK1, COX16, MCAT, FLYWCH2, NME4, FARSB

Transcription factor: NME2 (NME/NM23 nucleoside diphosphate kinase 2)
